Angioedema
Homo sapiens, Enrichr library DisGeNET

Set type: genes associated with a disease
Resource: https://www.disgenet.org

Genes (13):
ABI3BP, ALB, DNASE1L3, DPP4, F12, HLA-DPB1, HLA-DQB1, HLA-DRB1, PLAT, SERPING1, SPINK5, SYTL2, XPNPEP2
